Transposition of the great arteries
Homo sapiens, Enrichr library Rare Diseases AutoRIF Gene Lists

Set type: genes associated with a disease
Resource: https://amp.pharm.mssm.edu/geneshot/

Genes (105):
- MOK (MOK protein kinase)
- DICER1 (dicer 1, ribonuclease III)
- PTS (6-pyruvoyltetrahydropterin synthase)
- BAD (BCL2 associated agonist of cell death)
- PDF (peptide deformylase, mitochondrial)
- GJA1 (gap junction protein alpha 1)
- STRAP (serine/threonine kinase receptor associated protein)
- RHO (rhodopsin)
- SRI (sorcin)
- NODAL (nodal growth differentiation factor)
- BAX (BCL2 associated X, apoptosis regulator)
- MESP1 (mesoderm posterior bHLH transcription factor 1)
- HAND2 (heart and neural crest derivatives expressed 2)
- LGALS3 (galectin 3)
- RAN (RAN, member RAS oncogene family)
- GDF1 (growth differentiation factor 1)
- REN (renin)
- MED19 (mediator complex subunit 19)
- MSN (moesin)
- AUH (AU RNA binding methylglutaconyl-CoA hydratase)
- EGF (epidermal growth factor)
- TTPA (alpha tocopherol transfer protein)
- ZIC3 (Zic family zinc finger 3)
- AIDA (axin interactor, dorsalization associated)
- TGFB2 (transforming growth factor beta 2)
- IDE (insulin degrading enzyme)
- CAST (calpastatin)
- F3 (coagulation factor III, tissue factor)
- POLE (DNA polymerase epsilon, catalytic subunit)
- ZFPM2 (zinc finger protein, FOG family member 2)
- POLI (DNA polymerase iota)
- MARS1 (methionyl-tRNA synthetase 1)
- FOXH1 (forkhead box H1)
- PITX2 (paired like homeodomain 2)
- SRF (serum response factor)
- GATA4 (GATA binding protein 4)
- GLS (glutaminase)
- STS (steroid sulfatase)
- GALE (UDP-galactose-4-epimerase)
- MAL (mal, T cell differentiation protein (MAL blood group))
- ISL1 (ISL LIM homeobox 1)
- CGA (glycoprotein hormones, alpha polypeptide)
- NKX2-5 (NK2 homeobox 5)
- C3 (complement C3)
- HAND1 (heart and neural crest derivatives expressed 1)
- HBA1 (hemoglobin subunit alpha 1)
- ERAS (ES cell expressed Ras)
- INA (internexin neuronal intermediate filament protein alpha)
- LPA (lipoprotein(a))
- TG (thyroglobulin)
- LARS1 (leucyl-tRNA synthetase 1)
- SMAD2 (SMAD family member 2)
- CHUK (component of inhibitor of nuclear factor kappa B kinase complex)
- PAX3 (paired box 3)
- ACD (ACD shelterin complex subunit and telomerase recruitment factor)
- C2 (complement C2)
- RERE (arginine-glutamic acid dipeptide repeats)
- FGF8 (fibroblast growth factor 8)
- G6PD (glucose-6-phosphate dehydrogenase)
- GAL (galanin and GMAP prepropeptide)
- NMS (neuromedin S)
- PAH (phenylalanine hydroxylase)
- ECD (ecdysoneless cell cycle regulator)
- EFS (embryonal Fyn-associated substrate)
- BOLL (boule RNA binding protein)
- COIL (coilin)
- IL10 (interleukin 10)
- MPI (mannose phosphate isomerase)
- BCR (BCR activator of RhoGEF and GTPase)
- AGA (aspartylglucosaminidase)
- POMC (proopiomelanocortin)
- APOE (apolipoprotein E)
- WNT1 (Wnt family member 1)
- CFC1 (cryptic, EGF-CFC family member 1)
- DROSHA (drosha ribonuclease III)
- PIP (prolactin induced protein)
- TIMP1 (TIMP metallopeptidase inhibitor 1)
- TBX5 (T-box transcription factor 5)
- APCS (amyloid P component, serum)
- FLG (filaggrin)
- ACE (angiotensin I converting enzyme)
- TF (transferrin)
- MEF2C (myocyte enhancer factor 2C)
- MED13L (mediator complex subunit 13L)
- F2 (coagulation factor II, thrombin)
- INVS (inversin)
- CDK8 (cyclin dependent kinase 8)
- TNF (tumor necrosis factor)
- CDH2 (cadherin 2)
- MED25 (mediator complex subunit 25)
- PVR (PVR cell adhesion molecule)
- FAS (Fas cell surface death receptor)
- TGFB1 (transforming growth factor beta 1)
- TBX1 (T-box transcription factor 1)
- KY (kyphoscoliosis peptidase)
- CAD (carbamoyl-phosphate synthetase 2, aspartate transcarbamylase, and dihydroorotase)
- ABO (ABO, alpha 1-3-N-acetylgalactosaminyltransferase and alpha 1-3-galactosyltransferase)
- NR2F2 (nuclear receptor subfamily 2 group F member 2)
- DOLK (dolichol kinase)
- ASL (argininosuccinate lyase)
- POR (cytochrome p450 oxidoreductase)
- HP (haptoglobin)
- VIP (vasoactive intestinal peptide)
- FEV (FEV transcription factor, ETS family member)
- SCD (stearoyl-CoA desaturase)
